SOX3 (SRY-box transcription factor 3)
Homo sapiens, ChEA3 tissue library, heart

Content: genes co-expressed with the factor in samples of this tissue

Co-expressed genes (300):
FAHD2P1, DUSP15, CICP19, SLC26A3, PROCA1, KRT20, ALPI, TMEM45B, GUCA2A, ZGPAT, C19orf48P, AURKB, CEACAM7, MUC17, HES5, TMIGD1, REXO1L12P, MUC2, MTND2P5, TRIM40, CLCA1, RP4-559A3.7, FAM221B, RP11-178C3.8, SUMO2P17,
RP5-1092L12.2, RP11-468E2.6, CA15P2, DNM1P28, AL358852.1, RP11-93O17.2, RP11-51L5.7, RP11-475E11.9, CEACAM5, CDHR2, MAGED4, AL022578.1, RP11-729L2.2, SCRT1, RPL26P30, RP11-108O10.8, RP13-395E19.4, USP43, SLC7A9, H4C15, C11orf86, AC004158.1, CLDND2, AQP8, CATSPER4,
SETP5, AC004006.2, C2CD4B, C19orf73, RP11-407P2.1, ZNF324B, CTD-2006C1.13, BIN2P2, EEF1A1P2, ZNRF2P3, HSPE1P19, PPIAP14, CT47A12, RP11-81M19.3, SACK1E, RPSAP75, RP4-569D19.5, HNRNPABP1, AC005534.6, H2AC25, RNF5P1, AD000671.6, RP11-290P14.2, HBBP1, RANBP1,
NLRP13, BTF3P14, RP11-1084J3.1, SCUBE2, RP4-666O22.3, EIF4A1P9, SAP18P2, ARIH2OS, MRM3P1, APOBEC1, ELAVL3, PIGR, CYP2AC1P, RP11-812E19.14, IGLCOR22-2, KB-1183D5.16, AC092066.6, ENSAP3, ZNF317P1, SPMAP2L, AHSP, MBD3L1, LGALS4, NANOS2, OR10K2,
AC005077.5, RPL5P33, RP11-281O15.5, RETN, TRAV38-1, PUS1, LONRF2P2, PRAC2, SPMAP2, SI, RP11-440G2.2, RP1-102E24.9, RP11-478C6.1, SP3P, MALRD1, RP11-434H6.2, GBA3, LDHAL6DP, CNN3P1, RPS3AP33, TLX2, KB-1592A4.16, CLRN3, RP11-466F5.4, RP1-319M7.2,
H3C6, CDHR5, TPT1P4, AC002310.13, CTD-2553L13.7, RP4-595K12.1, RPL26P20, PGC, RP11-209A2.1, BPIFA3, RPL7P59, ZNF628, RP5-837I24.5, RP11-807E13.3, GPR15LG, RP11-267M23.6, RPS2P45, WBP1, DNAJA1P4, MRPL55, MUC12, ADRB2, RP11-114H24.4, MTND5P12, RPL35P2,
KB-1589B1.4, RP11-346C16.2, CTD-3222D19.2, TRAV22, KCNB2, RP11-673D15.8, RP4-791C19.1, SFXN5, H2AC17, CTD-2515H24.1, AC002553.4, RP11-20I23.3, BX842568.4, ADGRF3, ATP5MC1P4, SMR3B, RP13-88F20.1, RP11-281J9.1, DDX39B, RP11-416A17.1, CD69, AC004870.5, LEKR1, KLF17, AC116050.1,
IGHV4-59, ATP5F1AP7, TNFSF9, B9D1, TAF1L, HNRNPA1P9, TSPAN16, SEPTIN1, KLF2P2, CCNB3, C6orf52, NLRP14, LRRC31, TUBA5P, OR13D1, RP11-104G3.7, PRAP1, MTATP6P19, AC079922.2, H3C10, RBMX, RP11-467H10.1, WDR74, FABP5P1, SEPTIN7P9,
CTD-2554C21.1, BRD2, HBZP1, SUN3, POM121L6P, TRO, MAGEC3, H3C8, SLC13A2, RPS3AP12, HMGB2, IP6K2, RPL12P25, AC115617.2, RP11-493G17.4, PPM1N, HSPE1P8, CYB5D2, DBP, AC073055.2, RP11-701H24.9, MOGAT2, CSKMT, H2BC8, HMGN1P14,
ID2, ANKRD37, TRIM80P, ABCB5, EIF5A2P1, PRTN3, ARHGEF40, LRRC26, GDI2P2, RP11-1082L8.1, AC091493.1, CEACAM6, H2BC7, RPL21P5, GBP1P1, TOR2A, HSPE1P27, CTD-3105H18.14, RP11-22B23.1, AGTR2, GLULP5, TAFA2, UBAP2, SEMA4A, RP11-468O2.1,
PHB2, NOP58, B3GNT3, FRG2C, NEK8, ZNF821, GPR35, RP11-561N12.5, UST, NIFKP4, RP11-196G11.1, RPL3, SNHG33, GP5, CTD-2370N5.3, NAT8, RP11-295B17.6, H2BC6, ING1, TNFSF13B, ADD2, QRICH1, BLTP3A, CKS2, DNAJB5P1,
UBE2CP2, H4C16, IMMP1LP1, ALDOB, MEP1A, HNRNPDLP4, RPL18A, SLC9B1, FABP6, DKC1, AGBL2, HES1, RP11-122L4.2, IL32, PHGR1, DOCK11P1, RPL23AP3, ZNF726, ODAD2P1, ENTPD8, PLA2G1B, SKIDA1, RRH, XDH, PCNX2
